NFATC3
Homo sapiens, Harmonizome dataset Pathway Commons Protein-Protein Interactions

nuclear factor of activated T-cells, cytoplasmic, calcineurin-dependent 3. The product of this gene is a member of the nuclear factors of activated T cells DNA-binding transcription complex. This complex consists of at least two components: a preexisting cytosolic component that translocates to the nucleus upon T cell receptor (TCR) stimulation and an inducible nuclear component. Other members of this family participate to form this complex also. The product of this gene plays a role in the regulation of gene expression in T cells and immature thymocytes. Several transcript variants encoding distinct isoforms have been identified for this gene. [provided by RefSeq, Nov 2010] (NCBI Entrez Gene Database, 4775)

Link: http://www.ncbi.nlm.nih.gov/gene/4775
Set type: interacting protein
Association: protein-protein associations from low-throughput or high-throughput protein-protein interaction data
Measurement: association by data aggregation

Genes (136):
- TRPC4AP (transient receptor potential cation channel subfamily C member 4 associated protein)
- IFNG (interferon gamma)
- NTNG1 (netrin G1)
- ITPR2 (inositol 1,4,5-trisphosphate receptor type 2)
- TRPM2 (transient receptor potential cation channel subfamily M member 2)
- MAPK9 (mitogen-activated protein kinase 9)
- STIM1 (stromal interaction molecule 1)
- ITPR3 (inositol 1,4,5-trisphosphate receptor type 3)
- TRPC7 (transient receptor potential cation channel subfamily C member 7)
- HTR3A (5-hydroxytryptamine receptor 3A)
- GNAZ (G protein subunit alpha z)
- PPP3CA (protein phosphatase 3 catalytic subunit alpha)
- TRPM7 (transient receptor potential cation channel subfamily M member 7)
- NRG1 (neuregulin 1)
- CATSPERD (catsper channel auxiliary subunit delta)
- MAP3K1 (mitogen-activated protein kinase kinase kinase 1)
- TRPM3 (transient receptor potential cation channel subfamily M member 3)
- SH3BP2 (SH3 domain binding protein 2)
- CACNG4 (calcium voltage-gated channel auxiliary subunit gamma 4)
- ATP2B2 (ATPase plasma membrane Ca2+ transporting 2)
- PRKCQ (protein kinase C theta)
- TPCN2 (two pore segment channel 2)
- MAPK8 (mitogen-activated protein kinase 8)
- CACNA1B (calcium voltage-gated channel subunit alpha1 B)
- NCOA3 (nuclear receptor coactivator 3)
- SRI (sorcin)
- GNAO1 (G protein subunit alpha o1)
- CCL11 (C-C motif chemokine ligand 11)
- CATSPER4 (cation channel sperm associated 4)
- DCC (DCC netrin 1 receptor)
- RYR1 (ryanodine receptor 1)
- JAK2 (Janus kinase 2)
- NTN3 (netrin 3)
- MCOLN2 (mucolipin TRP cation channel 2)
- PRKCB (protein kinase C beta)
- TPCN1 (two pore segment channel 1)
- CNGA3 (cyclic nucleotide gated channel subunit alpha 3)
- RAF1 (Raf-1 proto-oncogene, serine/threonine kinase)
- ORAI1 (ORAI calcium release-activated calcium modulator 1)
- NTN1 (netrin 1)
- RYR2 (ryanodine receptor 2)
- MCOLN3 (mucolipin TRP cation channel 3)
- CALM1 (calmodulin 1)
- TRPV6 (transient receptor potential cation channel subfamily V member 6)
- CLIC2 (CLIC family member 2)
- GNAI3 (G protein subunit alpha i3)
- MCOLN1 (mucolipin TRP cation channel 1)
- PRKCE (protein kinase C epsilon)
- P2RX1 (purinergic receptor P2X 1)
- CATSPER3 (cation channel sperm associated 3)
- JAK1 (Janus kinase 1)
- LCK (LCK proto-oncogene, Src family tyrosine kinase)
- CACNA1E (calcium voltage-gated channel subunit alpha1 E)
- GNAI1 (G protein subunit alpha i1)
- CAMK2A (calcium/calmodulin dependent protein kinase II alpha)
- CSNK1A1 (casein kinase 1 alpha 1)
- CACNA1A (calcium voltage-gated channel subunit alpha1 A)
- CATSPER2 (cation channel sperm associated 2)
- HTR3D (5-hydroxytryptamine receptor 3D)
- PPP3R1 (protein phosphatase 3 regulatory subunit B, alpha)
- TRPM8 (transient receptor potential cation channel subfamily M member 8)
- CACNA1D (calcium voltage-gated channel subunit alpha1 D)
- CNGB1 (cyclic nucleotide gated channel subunit beta 1)
- ZAP70 (zeta chain of T cell receptor associated protein kinase 70)
- FOS (Fos proto-oncogene, AP-1 transcription factor subunit)
- CAMK2D (calcium/calmodulin dependent protein kinase II delta)
- CDK6 (cyclin dependent kinase 6)
- TRPC3 (transient receptor potential cation channel subfamily C member 3)
- CD247 (CD247 molecule)
- RYR3 (ryanodine receptor 3)
- CACNA1C (calcium voltage-gated channel subunit alpha1 C)
- PPIA (peptidylprolyl isomerase A)
- PRKCI (protein kinase C iota)
- WNT5A (Wnt family member 5A)
- CATSPERB (catsper channel auxiliary subunit beta)
- ATP2B4 (ATPase plasma membrane Ca2+ transporting 4)
- FLNA (filamin A)
- HLA-DRA (major histocompatibility complex, class II, DR alpha)
- PRKCZ (protein kinase C zeta)
- TRPM6 (transient receptor potential cation channel subfamily M member 6)
- ERBB3 (erb-b2 receptor tyrosine kinase 3)
- CACNA2D3 (calcium voltage-gated channel auxiliary subunit alpha2delta 3)
- TRPC6 (transient receptor potential cation channel subfamily C member 6)
- TTF1 (transcription termination factor 1)
- CD3D (CD3 delta subunit of T-cell receptor complex)
- CXCL9 (C-X-C motif chemokine ligand 9)
- NTN4 (netrin 4)
- CD4 (CD4 molecule)
- CACNB4 (calcium voltage-gated channel auxiliary subunit beta 4)
- PPP3CC (protein phosphatase 3 catalytic subunit gamma)
- PPP3R2 (protein phosphatase 3 regulatory subunit B, beta)
- CXCR3 (C-X-C motif chemokine receptor 3)
- FKBP1B (FKBP prolyl isomerase 1B)
- TRPC5 (transient receptor potential cation channel subfamily C member 5)
- TRPA1 (transient receptor potential cation channel subfamily A member 1)
- TRPV1 (transient receptor potential cation channel subfamily V member 1)
- CACNG2 (calcium voltage-gated channel auxiliary subunit gamma 2)
- CD3G (CD3 gamma subunit of T-cell receptor complex)
- CACNB2 (calcium voltage-gated channel auxiliary subunit beta 2)
- GNAI2 (G protein subunit alpha i2)
- IFNGR1 (interferon gamma receptor 1)
- PF4 (platelet factor 4)
- PRKCA (protein kinase C alpha)
- ATP2B3 (ATPase plasma membrane Ca2+ transporting 3)
- HLA-DRB1 (major histocompatibility complex, class II, DR beta 1)
- FKBP1A (FKBP prolyl isomerase 1A)
- CACNB3 (calcium voltage-gated channel auxiliary subunit beta 3)
- ATP2B1 (ATPase plasma membrane Ca2+ transporting 1)
- CD3E (CD3 epsilon subunit of T-cell receptor complex)
- TRPV3 (transient receptor potential cation channel subfamily V member 3)
- ITPR1 (inositol 1,4,5-trisphosphate receptor type 1)
- CXCL13 (C-X-C motif chemokine ligand 13)
- CASK (calcium/calmodulin dependent serine protein kinase)
- PPP3CB (protein phosphatase 3 catalytic subunit beta)
- ERBB2 (erb-b2 receptor tyrosine kinase 2)
- TRPM1 (transient receptor potential cation channel subfamily M member 1)
- HTR3B (5-hydroxytryptamine receptor 3B)
- CNGA1 (cyclic nucleotide gated channel subunit alpha 1)
- HTR3C (5-hydroxytryptamine receptor 3C)
- CXCL11 (C-X-C motif chemokine ligand 11)
- CACNA2D2 (calcium voltage-gated channel auxiliary subunit alpha2delta 2)
- TRPV2 (transient receptor potential cation channel subfamily V member 2)
- NTNG2 (netrin G2)
- SLC24A2 (solute carrier family 24 member 2)
- TRPC1 (transient receptor potential cation channel subfamily C member 1)
- FZD2 (frizzled class receptor 2)
- CXCL10 (C-X-C motif chemokine ligand 10)
- CNGB3 (cyclic nucleotide gated channel subunit beta 3)
- TRPC4 (transient receptor potential cation channel subfamily C member 4)
- TRDN (triadin)
- CATSPER1 (cation channel sperm associated 1)
- CATSPERG (catsper channel auxiliary subunit gamma)
- TRPV5 (transient receptor potential cation channel subfamily V member 5)
- CACNB1 (calcium voltage-gated channel auxiliary subunit beta 1)
- SLC24A1 (solute carrier family 24 member 1)
- TRPV4 (transient receptor potential cation channel subfamily V member 4)
